GO term: regulation of establishment of planar polarity
Species: Macaca mulatta
Database: Gene Ontology annotations
Description: Any process that modulates the rate, frequency or extent of the establishment of planar polarity, the coordinated organization of groups of cells in a tissue, such that they all orient to similar coordinates.
Identifier: GO:0090175
Parent terms: is a regulation of animal organ morphogenesis
Regulates: regulates establishment of planar polarity
Aspect: biological process
Evidence codes: IEA electronic annotation

Genes annotated directly (1):
- PKHD1 (PKHD1 ciliary IPT domain containing fibrocystin/polyductin): involved in, IEA
